# Zbtb7a (zinc finger and BTB domain containing 7a)

Organism: Mus musculus
Source: RegNetwork

Targets (1):
Hdac1
